Organism: Rattus norvegicus
Source: miEAA, miRBase Seed family mature

microRNAs (1):
rno-miR-3587

microRNA set: ACACUGA
